Apneic episodes precipitated by illness, fatigue, stress
Homo sapiens, DisGeNET, all sources

UMLS: C3806462
Class: Finding

Score 0.1 to 0.3 (12):
CHAT, CHRNE, COL13A1, MYO9A, PDHA1, SLC18A3, SLC25A1, SNAP25, VAMP1, SLC5A7, SYT2, AGRN
